deoxyribonuclease (pyrimidine dimer) activity
Sus scrofa, Gene Ontology annotations

Catalysis of the endonucleolytic cleavage near pyrimidine dimers to products with 5'-phosphate.

Identifier: GO:0033892
Parent terms: is a DNA endonuclease activity; is a hydrolase activity, acting on ester bonds
Aspect: molecular function
Evidence codes: IEA electronic annotation

Genes annotated directly (2):
- APEX1 (apurinic/apyrimidinic endodeoxyribonuclease 1): enables, IEA
- DNA2 (DNA replication helicase/nuclease 2): enables, IEA
